Organism: Danio rerio
Source: Alliance of Genome Resources disease annotations
Evidence codes: IEA electronic annotation

Associated genes (2):
- ryr2a (ryanodine receptor 2a (cardiac)): implicated via orthology, IEA based on RYR2 (Hsa), Ryr2 (Mmu)
- ryr2b (ryanodine receptor 2b (cardiac)): implicated via orthology, IEA based on RYR2 (Hsa), Ryr2 (Mmu)

Disease: catecholaminergic polymorphic ventricular tachycardia 1
A catecholaminergic polymorphic ventricular tachycardia that is characterized by autosomal dominant inheritance and has material basis in heterozygous mutation in the RYR2 gene on chromosome 1q43.
Identifier: DOID:0060675
Synonyms: arrhythmogenic right ventricular cardiomyopathy 2; arrhythmogenic right ventricular cardiomyopathy type 2; arrhythmogenic right ventricular dysplasia 2; ARVC2; ARVD2; catecholaminergic polymorphic ventricular tachycardia 1, with or without atrial dysfunction and/or dilated cardiomyopathy
Parent terms: is a arrhythmogenic right ventricular cardiomyopathy; is a catecholaminergic polymorphic ventricular tachycardia; is a dilated cardiomyopathy
